# cardiovascular system disease

Organism: Homo sapiens
Source: Alliance of Genome Resources disease annotations
Further genes annotated only to more specific terms: 2492
Evidence codes: IAGP association of genotype and phenotype; IEA electronic annotation; IEP expression pattern; IMP mutant phenotype

A disease of anatomical entity which occurs in the blood, heart, blood vessels or the lymphatic system that passes nutrients (such as amino acids and electrolytes), gases, hormones, blood cells or lymph to and from cells in the body to help fight diseases and help stabilize body temperature and pH to maintain homeostasis.

Associated genes (66):
- AGT (angiotensinogen): marker, IEP PMID:21955427; IEP PMID:24219762
- ARNT (aryl hydrocarbon receptor nuclear translocator): implicated via orthology, IEA based on aha-1 (Cel)
- ENPP1 (ectonucleotide pyrophosphatase/phosphodiesterase 1): implicated, IAGP PMID:21282363
- EEF1G (eukaryotic translation elongation factor 1 gamma): implicated via orthology, IEA based on eef-1G (Cel)
- DDAH1 (dimethylarginine dimethylaminohydrolase 1): implicated, IAGP PMID:16444868
- APOB (apolipoprotein B): marker, IEP PMID:27578115
- TLR9 (toll like receptor 9): implicated, IAGP PMID:20604744
- AGER (advanced glycosylation end-product specific receptor): implicated, IAGP PMID:12606536; IAGP PMID:20040351 | marker via orthology, IEA based on Ager (Rno)
- LEPR (leptin receptor): implicated via orthology, IEA based on Lepr (Rno)
- HSP90AB1 (heat shock protein 90 alpha family class B member 1): implicated via orthology, IEA based on hsp-90 (Cel)
- NDUFB5 (NADH:ubiquinone oxidoreductase subunit B5): marker via orthology, IEA based on Ndufb5 (Rno)
- ZIC3 (Zic family zinc finger 3): implicated, IAGP PMID:9354794
- GIPR (gastric inhibitory polypeptide receptor): implicated, IAGP PMID:17624916
- APOA4 (apolipoprotein A4): marker, IEP PMID:21569504
- HIF3A (hypoxia inducible factor 3 subunit alpha): implicated via orthology, IEA based on hif-1 (Cel)
- CFH (complement factor H): implicated, IAGP PMID:23296223
- ACADM (acyl-CoA dehydrogenase medium chain): implicated via orthology, IEA based on acdh-8 (Cel)
- LIPG (lipase G, endothelial type): implicated, IAGP PMID:16023652
- HSP90AA1 (heat shock protein 90 alpha family class A member 1): implicated via orthology, IEA based on hsp-90 (Cel)
- GPX1 (glutathione peroxidase 1): implicated, IMP PMID:16844917; IAGP PMID:15331559
- HSP90AA5P (heat shock protein 90 alpha family class A member 5, pseudogene): implicated via orthology, IEA based on hsp-90 (Cel)
- GSTT1 (glutathione S-transferase theta 1): implicated, IAGP PMID:15927971
- FTO (FTO alpha-ketoglutarate dependent dioxygenase): implicated, IAGP PMID:20400278
- MAPK12 (mitogen-activated protein kinase 12): implicated via orthology, IEA based on pmk-1 (Cel), pmk-2 (Cel)
- HSP90AB3P (heat shock protein 90 alpha family class B member 3, pseudogene): implicated via orthology, IEA based on hsp-90 (Cel)
- GNB4 (G protein subunit beta 4): implicated via orthology, IEA based on gpb-1 (Cel)
- GNB3 (G protein subunit beta 3): implicated via orthology, IEA based on gpb-1 (Cel)
- DLL4 (delta like canonical Notch ligand 4): marker, IEP PMID:21955427; IEP PMID:24219762
- MAPK13 (mitogen-activated protein kinase 13): implicated via orthology, IEA based on pmk-1 (Cel), pmk-2 (Cel)
- HSP90AB4P (heat shock protein 90 alpha family class B member 4, pseudogene): implicated via orthology, IEA based on hsp-90 (Cel)
- CCNB1 (cyclin B1): implicated via orthology, IEA based on cyb-1 (Cel), cyb-2.1 (Cel), cyb-2.2 (Cel)
- PPARGC1A (PPARG coactivator 1 alpha): implicated, IAGP PMID:18162502
- MAPK14 (mitogen-activated protein kinase 14): implicated via orthology, IEA based on pmk-1 (Cel), pmk-2 (Cel)
- GYS1 (glycogen synthase 1): implicated, IAGP PMID:17356695
- NOTCH1 (notch receptor 1): marker, IEP PMID:21955427; IEP PMID:24219762
- GHRL (ghrelin and obestatin prepropeptide): marker, IEP PMID:20930430
- PLAUR (plasminogen activator, urokinase receptor): marker, IEP PMID:22119508
- CRP (C-reactive protein): marker, IEP PMID:20412290
- XDH (xanthine dehydrogenase): implicated, IMP PMID:23192770
- ACBD7 (acyl-CoA binding domain containing 7): implicated via orthology, IEA based on ACB1 (Sce)
- MAPK11 (mitogen-activated protein kinase 11): implicated via orthology, IEA based on pmk-1 (Cel), pmk-2 (Cel)
- PPARG (peroxisome proliferator activated receptor gamma): implicated, IAGP PMID:18417957
- HSP90AA4P (heat shock protein 90 alpha family class A member 4, pseudogene): implicated via orthology, IEA based on hsp-90 (Cel)
- UBR1 (ubiquitin protein ligase E3 component n-recognin 1): implicated, IAGP PMID:19006206
- HSP90B1 (heat shock protein 90 beta family member 1): implicated via orthology, IEA based on enpl-1 (Cel)
- PTGS2 (prostaglandin-endoperoxide synthase 2): implicated, IMP PMID:21843325
- HP (haptoglobin): marker, IEP PMID:10606363
- HSP90B2P (heat shock protein 90 beta family member 2, pseudogene): implicated via orthology, IEA based on enpl-1 (Cel)
- MTHFR (methylenetetrahydrofolate reductase): implicated, IAGP PMID:12187094
- HIF1A (hypoxia inducible factor 1 subunit alpha): implicated via orthology, IEA based on hif-1 (Cel)
- DBI (diazepam binding inhibitor, acyl-CoA binding protein): implicated via orthology, IEA based on ACB1 (Sce)
- MPO (myeloperoxidase): implicated, IAGP PMID:12694338
- MAP2K1 (mitogen-activated protein kinase kinase 1): implicated, IAGP PMID:16439621
- GNB2 (G protein subunit beta 2): implicated via orthology, IEA based on gpb-1 (Cel)
- ADIPOQ (adiponectin, C1Q and collagen domain containing): implicated, IAGP PMID:16644713 | marker, IEP PMID:22207678; IEP PMID:17893004; IEP PMID:16822679
- HSP90AB2P (heat shock protein 90 alpha family class B member 2, pseudogene): implicated via orthology, IEA based on hsp-90 (Cel)
- USF1 (upstream transcription factor 1): implicated, IAGP PMID:16699592
- GPX3 (glutathione peroxidase 3): marker, IEP PMID:22719980; IEP PMID:27609361; IEP PMID:18941641; 1 more
- CCNB2 (cyclin B2): implicated via orthology, IEA based on cyb-1 (Cel), cyb-2.1 (Cel), cyb-2.2 (Cel)
- FGB (fibrinogen beta chain): implicated, IAGP PMID:18278190
- HSPA1A (heat shock protein family A (Hsp70) member 1A): marker, IEP PMID:23321917
- CD40LG (CD40 ligand): marker, IEP PMID:21303961; IEP PMID:17314326
- CCL2 (C-C motif chemokine ligand 2): marker, IEP PMID:15627719
- EPAS1 (endothelial PAS domain protein 1): implicated via orthology, IEA based on hif-1 (Cel)
- ARNT2 (aryl hydrocarbon receptor nuclear translocator 2): implicated via orthology, IEA based on aha-1 (Cel)
- GNB1 (G protein subunit beta 1): implicated via orthology, IEA based on gpb-1 (Cel)

Shown not to apply (2):
- AGT : not implicated, IAGP PMID:8523390
- KIF6 (kinesin family member 6)

Identifier: DOID:1287
Synonyms: cardiovascular disease; cardiovascular diseases; disease of subdivision of hemolymphoid system
Parent terms: is a disease of anatomical entity
Child terms with annotated genes: autoimmune disease of cardiovascular system (99); cardiovascular organ benign neoplasm (74); heart disease (1650); cardiovascular cancer (31); vascular disease (1887); Cardiovascular Abnormalities (490)
